Organism: Caenorhabditis elegans
Source: Alliance of Genome Resources disease annotations
Evidence codes: IEA electronic annotation

Associated genes (5):
- cyd-1 (G1/S-specific cyclin-D): implicated via orthology, IEA based on CCND1 (Hsa), CCND2 (Hsa) | marker via orthology, IEA based on CCND1 (Hsa)
- hmp-1 (Alpha-catenin-like protein hmp-1;Vinculin): marker via orthology, IEA based on CTNNA1 (Hsa)
- hmp-2 (Armadillo/beta-catenin-like repeat protein;Beta-catenin-like protein hmp-2): marker via orthology, IEA based on CTNNB1 (Hsa)
- sta-1 (Signal transducer and activator of transcription 1): marker via orthology, IEA based on STAT5A (Hsa)
- let-23 (Receptor tyrosine-protein kinase let-23;receptor protein-tyrosine kinase): marker via orthology, IEA based on ERBB2 (Hsa)

Disease: invasive lobular carcinoma
A breast lobular carcinoma that is characterized by infiltration into the tissue of the breast outside of the lobule where it originated.
Identifier: DOID:3457
Synonyms: infiltrating lobular carcinoma; invasive lobular breast carcinoma
Parent terms: is a breast lobular carcinoma
